Organism: Xenopus tropicalis
Source: Gene Ontology annotations
Aspect: biological process
Evidence codes: IBA biological aspect of ancestor

Genes annotated directly (1):
- tmem108 (transmembrane protein 108): involved in, IBA

Further genes annotated to more specific terms (4):
- lrrc4 (leucine rich repeat containing 4)
- nrxn1 (neurexin 1)
- nrxn2 (neurexin 2)
- nrxn3 (neurexin 3)

GO term: postsynaptic density organization
A process that results in the assembly, arrangement of constituent parts, or disassembly of a postsynaptic density, a region that lies adjacent to the cytoplasmic face of the postsynaptic membrane at excitatory synapse.
Identifier: GO:0097106
Synonyms: post synaptic density organization; post-synaptic density organization; postsynaptic density organisation; PSD organization
Parent terms: is a postsynaptic specialization organization
Child terms with annotated genes: postsynaptic density assembly (3); postsynaptic density protein 95 clustering (1)
